microRNA set: negative regulation of axon extension involved in regeneration (GO:0048692)
Species: Homo sapiens
Database: miEAA, GO Annotations indirect mature

microRNAs (11):
- hsa-miR-4482-3p
- hsa-miR-3152-5p
- hsa-miR-6749-3p
- hsa-miR-6756-3p
- hsa-miR-3127-3p
- hsa-miR-6796-3p
- hsa-miR-4268
- hsa-miR-7159-3p
- hsa-miR-99a-3p
- hsa-miR-6836-3p
- hsa-miR-99b-3p
